# SGTA

Organism: Homo sapiens
Source: Harmonizome dataset Pathway Commons Protein-Protein Interactions
Set type: interacting protein
Association: protein-protein associations from low-throughput or high-throughput protein-protein interaction data
Measurement: association by data aggregation

small glutamine-rich tetratricopeptide repeat (TPR)-containing, alpha. This gene encodes a protein which is capable of interacting with the major nonstructural protein of parvovirus H-1 and 70-kDa heat shock cognate protein; however, its function is not known. Since this transcript is expressed ubiquitously in various tissues, this protein may serve a housekeeping function. [provided by RefSeq, Jul 2008] (NCBI Entrez Gene Database, 6449)

Genes (320):
KPNB1, OLA1, CUL4A, FNTB, MYO1C, MYO1B, COPS7A, FANCI, HLA-B, KLHL38, SPTAN1, SYT11, NTPCR, FAF2, GABARAPL2, PFN2, GGH, KYNU, OSBP, WDR11, ZW10, UBA1, DCTN2, DRG1, TLN1,
IQGAP1, PLEK2, CLTC, CD99, VPS35, RACK1, SRP72, ALYREF, PHKA1, DSTN, TNFRSF1A, CD9, HK1, IRF5, ACSL4, SRGN, SPP1, PPIA, STAT3, COPS7B, MAX, SUPT16H, DNAJB12, MYH9, UBL4A,
PPP1R3C, YWHAB, PAICS, UBXN1, PCBP1, NME3, XPOT, COPB2, NPM1, EFEMP1, PRPS2, ACACA, GDI1, TP53I3, ARRB1, ANXA2, HSPA4, BAG2, TKFC, ARFGEF2, ECPAS, ILF3, MYL12B, RNF185, AP3S1,
ACAA2, MSN, PFKFB2, PLS1, F11R, ANXA11, DNM2, NPLOC4, COG6, CSE1L, SERPINB6, FANCD2, CTCFL, UBC, ACTB, TALDO1, ARCN1, TAGLN2, IQGAP3, ARF1, CPLX1, SEC61B, ANPEP, CUL3, DYNC1H1,
ARHGDIB, PFKL, MX1, KIF5B, COPS6, ARHGAP1, RAN, PYGB, GLMN, AASDHPPT, GHR, MYL6B, ACTG1, PPIB, COASY, COPG2, LTN1, TRIP6, MYL6, MINPP1, PRKCA, ZG16, CAPG, MYH14, GET3,
ELMO1, NADSYN1, DPP3, PLA2G4A, RAC2, CD2BP2, FLNA, PDCD6, TPT1, IPO5, ANXA7, NAXD, SPPL2A, COPS5, RAB5B, EXOC4, COG4, SET, BABAM2, LGALS4, PTN, CAPZA2, PLIN3, BPNT1, EHD1,
PSMD2, C11orf58, KLC4, SGCA, OXSR1, CCDC22, C1QA, SMG1, COPA, SEPTIN2, CASP3, LDHA, PFKM, COPS4, PPP2R1A, MAP7, AGR2, WSB2, USP18, FIG4, SMC5, SCP2, COPS2, G6PD, COPS8,
STRAP, SETDB1, PDCD10, CYFIP1, UNC45A, HMGB1, LSM4, NEDD4, NCKAP1, RAB11B, MYO1E, SERP1, MYH11, SYT4, CTBP2, CBL, HSP90AA1, CES2, XPO1, MSTN, IQGAP2, MVB12A, CAPZA1, LASP1, ATP6V1H,
KNTC1, WDR20, SNX2, FUBP1, BZW1, COPB1, DNAAF5, REC8, SEC23A, COPZ1, AHCYL1, TET3, ST13P4, IRF3, PTER, PFKP, SRP14, RAB5C, MAPK8, SEPTIN9, AIMP1, CAND1, TPM3, PKM, PCNA,
STAT1, RAB7A, ASAH1, COPG1, ENO1, NAP1L1, RAC1, NRF1, ESYT1, UBE2O, COG1, RSU1, STRN3, HSPA8, CUL2, FTSJ1, MROH1, NXF1, SERPINB1, GNE, NLRP12, PDE12, PABPC1, TMPO, RCC2,
AP1B1, PIP4K2C, HUWE1, ACTA2, CLTCL1, XPO7, TTC39B, USP19, TRIP13, MYO1F, BCL2L12, HSP90AB1, GET4, TRIM28, SERBP1, PRDX1, ACSS2, PRKDC, LAP3, FLNC, ATP6V1B2, MAPK3, MYO6, SPTBN1, PDIA3,
IRS4, EZR, UBQLN1, VSNL1, BZW2, C1QTNF1, SRP68, VAC14, IKBKE, TNPO1, RAB11A, GPN1, PIAS1, DTYMK, CAPZB, GPA33, EFHD2, CFL1, SEPTIN7, CLTA, PDXK, XPO5, TFDP3, GPX7, RAB10,
ACTN1, ADSS2, PLCD3, PHGDH, EPB41L2, BAG6, EFEMP2, UFD1, CBS, PFAS, FASN, GAPDH, MOS, COPS3, FLNB, STARD10, IPO4, CLCN2, SIM2, HSPA4L

Link: http://www.ncbi.nlm.nih.gov/gene/6449
